# PMC6853184 F5

Organism: Homo sapiens
Source: Enrichr library PFOCR Pathways 2023
Set type: genes read from a pathway figure of a published paper
Resource: https://pfocr.wikipathways.org/

Genes (26):
ADAM10, ADAM15, ADAMTS1, ADAMTS4, ADAMTS5, ADAMTS6, CD44, CDH1, CTSC, CTSS, ELANE, EMP1, MMP1, MMP10, MMP12, MMP13, MMP14, MMP15, MMP19, MMP1A, MMP2, MMP3, MMP7, MMP9, NID1,
PLG

Study: PMC6853184
